Organism: Mus musculus
Source: TFLink, small- and large-scale evidence

Targets (1):
Fabp4

Transcription factor: Med8 (mediator complex subunit 8)
